microRNA set: leukemia inhibitory factor receptor binding (GO:0005146)
Species: Mus musculus
Database: miEAA, GO Annotations indirect mature

microRNAs (1):
mmu-miR-223-3p
